# PMC4162962-12864 2014 6433 MOESM8 ESM.xls-Up-Regulated-Unnamed 1

Organism: Homo sapiens
Source: Enrichr library Rummagene signatures
Set type: gene sets mined from supplementary tables of open-access papers
Resource: https://rummagene.com/

Labelled up (39):
- NOMO1 (NODAL modulator 1)
- GRAMD2B (GRAM domain containing 2B)
- HEATR1 (HEAT repeat containing 1)
- KANSL2 (KAT8 regulatory NSL complex subunit 2)
- CCDC149 (coiled-coil domain containing 149)
- CYTH2 (cytohesin 2)
- SH3BP4 (SH3 domain binding protein 4)
- FHL2 (four and a half LIM domains 2)
- CALR (calreticulin)
- PLCD4 (phospholipase C delta 4)
- NUP153 (nucleoporin 153)
- NOMO3 (NODAL modulator 3)
- KIF23 (kinesin family member 23)
- FBF1 (Fas binding factor 1)
- PRDM2 (PR/SET domain 2)
- FRY (FRY microtubule binding protein)
- CCDC107 (coiled-coil domain containing 107)
- VPS26B (VPS26 retromer complex component B)
- MSL2 (MSL complex subunit 2)
- FER1L5 (fer-1 like family member 5)
- ZMAT4 (zinc finger matrin-type 4)
- ITGA10 (integrin subunit alpha 10)
- CEP290 (centrosomal protein 290)
- AAAS (aladin WD repeat nucleoporin)
- PIP4K2B (phosphatidylinositol-5-phosphate 4-kinase type 2 beta)
- NOMO2 (NODAL modulator 2)
- RHBDF1 (rhomboid 5 homolog 1)
- PTPRD (protein tyrosine phosphatase receptor type D)
- DLGAP1 (DLG associated protein 1)
- ARL13A (ARF like GTPase 13A)
- CHL1 (cell adhesion molecule L1 like)
- DND1 (DND microRNA-mediated repression inhibitor 1)
- MR1 (major histocompatibility complex, class I-related)
- CHPT1 (choline phosphotransferase 1)
- GOLT1A (golgi transport 1A)
- SLC16A11 (solute carrier family 16 member 11)
- PDE8A (phosphodiesterase 8A)
- GJD2 (gap junction protein delta 2)
- ITGA2 (integrin subunit alpha 2)

Study: PMC4162962
